Gene list: retina
Species: Danio rerio
Database: FishEnrichr library Anatomy GeneRIF
Set type: genes linked to the term through PubMed papers that mention both

Genes (25):
- celsr3 (cadherin, EGF LAG seven-pass G-type receptor 3)
- her4.2 (hairy-related 4, tandem duplicate 2)
- tet2 (tet methylcytosine dioxygenase 2)
- lama1 (laminin subunit alpha 1)
- asic4b (acid sensing ion channel subunit family member 4b)
- opn5 (opsin 5)
- tet3 (tet methylcytosine dioxygenase 3)
- sox11b (SRY-box transcription factor 11b)
- rock2a (rho-associated, coiled-coil containing protein kinase 2a)
- mdka (midkine a)
- pikfyve (phosphoinositide kinase, FYVE finger containing)
- sox11a (SRY-box transcription factor 11a)
- irx7 (iroquois homeobox 7)
- cntn1a (contactin 1a)
- nocta (nocturnin a)
- asic4a (acid sensing ion channel subunit family member 4a)
- bhlhe22 (basic helix-loop-helix family, member e22)
- clrn1 (clarin 1)
- asic2 (acid sensing ion channel subunit 2)
- smarca4a (SWI/SNF related BAF chromatin remodeling complex subunit ATPase 4a)
- atf3 (activating transcription factor 3)
- noctb (nocturnin b)
- inaa (internexin neuronal intermediate filament protein, alpha a)
- guca1c (guanylate cyclase activator 1C)
- npas4l (neuronal PAS domain protein 4 like)
